# MP_SHORT_MAXILLA

Organism: Mus musculus
Source: MSigDB 2026.2.Mm, Mammalian Phenotype Ontology

reduced length of the upper jaw bone

Members (40):
- Alx1 (ALX homeobox 1)
- Arid5b (AT-rich interaction domain 5B)
- Arsb (arylsulfatase B)
- Bcl11b (B cell leukemia/lymphoma 11B)
- Bmp5 (bone morphogenetic protein 5)
- Chst11 (carbohydrate sulfotransferase 11)
- Crebbp (CREB binding protein)
- Dlx5 (distal-less homeobox 5)
- E330023G01Rik (RIKEN cDNA E330023G01 gene)
- Fgfr2 (fibroblast growth factor receptor 2)
- Gas1 (growth arrest specific 1)
- Gli2 (GLI-Kruppel family member GLI2)
- Hnrnph2 (heterogeneous nuclear ribonucleoprotein H2)
- Hoxa3 (homeobox A3)
- Hras (Hras proto-oncogene, GTPase)
- Kmt2d (lysine (K)-specific methyltransferase 2D)
- Lmna (lamin A)
- Ltbp1 (latent transforming growth factor beta binding protein 1)
- Ltbp3 (latent transforming growth factor beta binding protein 3)
- Mir140 (microRNA 140)
- Mmp14 (matrix metallopeptidase 14 (membrane-inserted))
- Mmp2 (matrix metallopeptidase 2)
- Msx1 (msh homeobox 1)
- Npr2 (natriuretic peptide receptor 2)
- Pax7 (paired box 7)
- Pfas (phosphoribosylformylglycinamidine synthase (FGAR amidotransferase))
- Phex (phosphate regulating endopeptidase homolog, X-linked)
- Pkdcc (protein kinase domain containing, cytoplasmic)
- Prdm16 (PR domain containing 16)
- Satb2 (special AT-rich sequence binding protein 2)
- Schip1 (schwannomin interacting protein 1)
- Sh3pxd2b (SH3 and PX domains 2B)
- Six1 (sine oculis-related homeobox 1)
- Sox9 (SRY (sex determining region Y)-box 9)
- Tcof1 (treacle ribosome biogenesis factor 1)
- Tfap2a (transcription factor AP-2, alpha)
- Tiparp (TCDD-inducible poly(ADP-ribose) polymerase)
- Trps1 (transcriptional repressor GATA binding 1)
- Wdr19 (WD repeat domain 19)
- Zeb1 (zinc finger E-box binding homeobox 1)

Exact source: MP:0000097
